Rnf44
Mus musculus, miEAA, NPInter mature

microRNAs (13):
- mmu-miR-140-3p
- mmu-miR-30a-3p
- mmu-miR-450a-2-3p
- mmu-miR-680
- mmu-miR-30d-5p
- mmu-miR-384-3p
- mmu-miR-214-3p
- mmu-miR-761
- mmu-miR-30c-2-3p
- mmu-miR-218-1-3p
- mmu-miR-30e-3p
- mmu-miR-497b
- mmu-miR-30b-3p
